Gene list: PMC7299312-pgen.1008601.s013.xlsx-Endo I Down All treatments-Unnamed 5
Species: Homo sapiens
Database: Enrichr library Rummagene signatures
Study: PMC7299312
Set type: gene sets mined from supplementary tables of open-access papers
Resource: https://rummagene.com/

Labelled down (37):
NCKAP5 KRT17 IGFBP5 KRTAP1-3 PLCH1 AMIGO2 KRTAP1-4 NCAM2 HTR1D KRT19 ACKR4 ATP8B1 GPR39 LRRC17 TMEM130 GABRE IL6 KRTAP1-5 TENT5C CSRNP3 ARHGAP29 TNFRSF19 RCAN2 MGAT5 ETV1
TGFBI LYPD1 PTN RASSF2 KRTAP1-1 PPP1R3C SFRP1 SYTL5 F2RL2 CD200 PTCHD4 FJX1
